Organism: Homo sapiens
Source: GenCC gene-disease validity submissions

Genes (1):
- IRF6 (interferon regulatory factor 6): definitive (autosomal dominant, Ambry Genetics); strong (autosomal dominant, Labcorp Genetics (formerly Invitae)) PMID:4019732 PMID:6928118; definitive (autosomal dominant, G2P) PMID:12219090 PMID:12920575; strong (autosomal dominant, PanelApp Australia) PMID:20301581

Disease: van der Woude syndrome 1
Identifier: MONDO:0007333
